Organism: Homo sapiens
Source: Harmonizome dataset GeneRIF Biological Term Annotations
Set type: biological term
Association: gene-biological term associations from literature-supported statements describing functions of genes
Measurement: association by literature curation

Genes (36):
- AGT (angiotensinogen)
- AKT1 (AKT serine/threonine kinase 1)
- AKT2 (AKT serine/threonine kinase 2)
- CCND1 (cyclin D1)
- CCR7 (C-C motif chemokine receptor 7)
- EIF4EBP1 (eukaryotic translation initiation factor 4E binding protein 1)
- GADD45A (growth arrest and DNA damage inducible alpha)
- GCG (glucagon)
- GHRL (ghrelin and obestatin prepropeptide)
- GPAT3 (glycerol-3-phosphate acyltransferase 3)
- GPX1 (glutathione peroxidase 1)
- GSK3A (glycogen synthase kinase 3 alpha)
- GSK3B (glycogen synthase kinase 3 beta)
- HGF (hepatocyte growth factor)
- HNRNPC (heterogeneous nuclear ribonucleoprotein C)
- IRS4 (insulin receptor substrate 4)
- MAPK14 (mitogen-activated protein kinase 14)
- MAPK8 (mitogen-activated protein kinase 8)
- MMP9 (matrix metallopeptidase 9)
- MTOR (mechanistic target of rapamycin kinase)
- NOTCH1 (notch receptor 1)
- PDCD4 (programmed cell death 4)
- PIK3C2A (phosphatidylinositol-4-phosphate 3-kinase catalytic subunit type 2 alpha)
- PIK3CG (phosphatidylinositol-4,5-bisphosphate 3-kinase catalytic subunit gamma)
- PLAUR (plasminogen activator, urokinase receptor)
- PRKCA (protein kinase C alpha)
- PTPA (protein phosphatase 2 phosphatase activator)
- RHEB (Ras homolog, mTORC1 binding)
- RHEBP1 (RHEB pseudogene 1)
- RPS6 (ribosomal protein S6)
- RPS6KA3 (ribosomal protein S6 kinase A3)
- RPS6KB1 (ribosomal protein S6 kinase B1)
- RPTOR (regulatory associated protein of MTOR complex 1)
- SMURF1 (SMAD specific E3 ubiquitin protein ligase 1)
- TRAF4 (TNF receptor associated factor 4)
- TRIB2 (tribbles pseudokinase 2)

Gene set: p70s6k
